# endopeptidase Clp complex

Organism: Sus scrofa
Source: Gene Ontology annotations
Aspect: cellular component
Evidence codes: IBA biological aspect of ancestor; IEA electronic annotation

A protein complex comprised of members of the ClpX, ClpC, ClpD, ClpP or ClpR protein families. ClpPs are the proteolytic subunit of active complexes, and ClpA and ClpX form the regulatory subunits. Enzymatically active and inactive complexes can form.

Genes annotated directly (2):
- CLPX (caseinolytic mitochondrial matrix peptidase chaperone subunit X): part of, IEA
- CLPP (caseinolytic mitochondrial matrix peptidase proteolytic subunit): part of, IBA; IEA

Identifier: GO:0009368
Parent terms: is a catalytic complex
Child terms with annotated genes: mitochondrial endopeptidase Clp complex (1)
